Mylip
Mus musculus, miEAA, miRTarBase mature

microRNAs (15):
- mmu-miR-106a-5p
- mmu-miR-149-5p
- mmu-miR-17-5p
- mmu-miR-19b-3p
- mmu-miR-205-5p
- mmu-miR-20b-5p
- mmu-miR-24-3p
- mmu-miR-3064-5p
- mmu-miR-3085-3p
- mmu-miR-3106-5p
- mmu-miR-326-3p
- mmu-miR-330-5p
- mmu-miR-340-5p
- mmu-miR-712-5p
- mmu-miR-92a-3p
